Disease: Gamstorp-Wohlfart syndrome
Species: Drosophila melanogaster
Database: Alliance of Genome Resources disease annotations
Description: A syndrome characterized by progressive weakness and atrophy of muscles in feet, legs and hands. In some patients the syndrome also causes decreased sensitivity to touch, heat or cold, particularly in the lower arms or legs.
Identifier: DOID:0050526
Synonyms: acquired neuromyotonia; AUTOSOMAL RECESSIVE AXONAL NEUROPATHY WITH NEUROMYOTONIA; autosomal recessive neuromyotonia and axonal neuropathy; continuous muscle activity syndrome; Continuous Myokymia; continuous myokymias
Parent terms: is a muscular disease; is a syndrome
Evidence codes: IEA electronic annotation

Associated genes (1):
- HINT1 (histidine triad nucleotide binding protein 1): implicated via orthology, IEA based on HINT1 (Hsa), HNT1 (Sce)
